Vanylglycol
Homo sapiens, DSigDB

Evidence: text mining of abstracts

Genes named with it (2):
- BDNF-AS (BDNF antisense RNA): PMID 20434315, 20218790, 22213405, 20832122, 19825907, 24971450
- MAOB (monoamine oxidase B): PMID 20206656, 22567032, 25073638, 25073638, 23021477, 23021477
